Organism: Homo sapiens
Source: CellMarker 2.0
Tissue: Brain
Condition: Glioblastoma

Marker genes (16):
- C1QA (complement C1q A chain): experiment (PMID 34917090)
- C1QB (complement C1q B chain): experiment (PMID 34917090)
- C1QC (complement C1q C chain): experiment (PMID 34917090)
- CCL13 (C-C motif chemokine ligand 13): experiment (PMID 32923142)
- CCR2 (C-C motif chemokine receptor 2): experiment (PMID 32923142)
- CD68 (CD68 molecule): experiment (PMID 34917090)
- CD74 (CD74 molecule): experiment (PMID 34917090)
- CXCR2 (C-X-C motif chemokine receptor 2): experiment (PMID 32923142)
- FCER1G (Fc epsilon receptor Ig): experiment (PMID 34917090)
- GPNMB (glycoprotein nmb): experiment (PMID 34836966)
- HLA-DRA (major histocompatibility complex, class II, DR alpha): experiment (PMID 34917090)
- IDO1 (indoleamine 2,3-dioxygenase 1): experiment (PMID 32923142)
- ITGAM (integrin subunit alpha M): experiment (PMID 32923142)
- MRC1 (mannose receptor C-type 1): experiment (PMID 34836966)
- TREM2 (triggering receptor expressed on myeloid cells 2): experiment (PMID 34836966)
- TYROBP (transmembrane immune signaling adaptor TYROBP): experiment (PMID 34917090)

Cell type: Myeloid cell, Brain, Glioblastoma
Cell Ontology: CL:0000763
Papers: Inflammation and lymphocyte infiltration are associated with shorter survival in patients with high-grade glioma. Oncoimmunology 2020 (PMID 32923142) | Neoadjuvant PD-1 blockade induces T cell and cDC1 activation but fails to overcome the immunosuppressive tumor associated macrophages in recurrent glioblastoma. Nature communications 2021 (PMID 34836966) | Imaging of Glioblastoma Tumor-Associated Myeloid Cells Using Nanobodies Targeting Signal Regulatory Protein Alpha. Frontiers in immunology 2021 (PMID 34917090)
